# STMN1

Organism: Homo sapiens
Source: Harmonizome dataset Pathway Commons Protein-Protein Interactions
Set type: interacting protein
Association: protein-protein associations from low-throughput or high-throughput protein-protein interaction data
Measurement: association by data aggregation

stathmin 1. This gene belongs to the stathmin family of genes. It encodes a ubiquitous cytosolic phosphoprotein proposed to function as an intracellular relay integrating regulatory signals of the cellular environment. The encoded protein is involved in the regulation of the microtubule filament system by destabilizing microtubules. It prevents assembly and promotes disassembly of microtubules. Multiple transcript variants encoding different isoforms have been found for this gene. [provided by RefSeq, Feb 2009] (NCBI Entrez Gene Database, 3925)

Genes (598):
RANBP1, HSPB1, HIP1, SNRNP70, CRKL, PCMT1, RPS6, SNRNP200, VAPB, HSPA9, PSMA7, SLC2A1, LARS1, RBM14, SUMO2, SNRPD1, GTF2B, DHX15, MARS1, KRT9, CAD, ANKRD17, COASY, NAP1L1, PDCD6IP,
LDHA, MBNL1, RPL12, TUBB1, SF3B3, MCM5, RPL13A, TXN, CSNK1A1, HBA2, RPL10A, FLOT1, TYMS, CHCHD3, NDUFV1, HSPA5, RPS14, PRMT5, DAZAP1, UBQLN4, PPP1CA, NUP155, PDHA1, PSMD9, MYL6,
VDAC1, YWHAE, DDX21, SDHA, RPL31, KIDINS220, FKBP8, RAP2B, HNRNPR, ATP5F1B, HNRNPL, KRT16, NTPCR, HSP90AA1, SND1, ACSM3, KRT2, TBC1D15, PAFAH1B3, TCP1, PRPF8, FARSB, SYNCRIP, PHB1, TARS1,
SSRP1, EPRS1, VPS35, SLIRP, RPS23, HSD17B10, DNAJC7, PCM1, DRG1, RAC2, LMNA, PPA1, PRKCB, LRPPRC, TTC9C, IGF2BP2, PARP1, UBE2M, SDHB, RPL3, CCT7, PFN1, PTPN11, RPL32, NAPA,
HSPE1, ITGA5, NUP93, ATP5F1C, QKI, NUP214, CSNK2A1, PSMD11, HNRNPAB, VHL, PCBP1, DHX16, TUBB, DDX17, PRDX2, PYCR1, IARS1, EIF4H, RAB35, MRTO4, HNRNPD, SRSF6, EIF3K, NDUFS3, BASP1,
RACK1, HBE1, H4C6, PSME3, CAMK2B, TPI1, RAC1, YBX1, MAPRE1, SFPQ, CHMP2A, YTHDF2, FLNC, VCP, PAK1, CCT8, MOB1B, RPL7A, AARS1, MAPK1, IPO7, UBE2NL, IRS4, S100A16, MYO18A,
FERMT3, PGAM5, XRCC6, PAK2, HIP1R, LGALS1, CAPRIN1, TOP1, RPS28, RCC1, AHCYL1, ELAVL1, PMVK, PSMA4, HBG1, WDR36, DDX18, PPARG, PIK3R2, DECR1, DDX39B, SCAP, ATP5F1A, STIP1, AFDN,
CLIC1, EEF2, H1-10, MDN1, VASP, PPP2R1A, HADHA, MRPS23, NUP210, MCM4, NAA38, CNBP, RFC4, BLVRB, YWHAZ, FKBP4, NOP56, CCT3, GNB1L, AP2M1, GMPS, YWHAB, PAICS, DDX6, CBL,
KPNB1, SNRPD3, PPT1, APRT, HSP90AB1, SMCHD1, HP1BP3, PABPC1, RPL17, PSMA1, SPTBN1, RPL19, HNRNPDL, RPS5, RPS27, RPS7, ZYX, RLIM, HNRNPM, NDUFS1, HSPA1B, TOMM34, VAMP8, VCL, SDCBP,
BYSL, KPNA2, SLC25A5, H2BC13, EPS15L1, PHF5A, NONO, TARDBP, RARS1, FUBP3, DYNC1H1, APOE, EIF3D, MOB1A, SF1, HNRNPH1, SCRIB, HBZ, RBM3, TUBB6, UBAP2L, CAPZB, CAPN1, RPS2, ITSN2,
RPL11, UBL5, RPS3A, H3-4, QARS, PRDX1, NAA15, CACYBP, HNRNPA0, ESD, UBR4, DNMT1, PFKP, IST1, FUS, PHB2, KRT6A, U2AF2, PTPN23, ARCN1, RPL23, NUDT21, MAPK3, IGF2R, CNOT1,
YARS1, RPL6, ANKHD1, KHSRP, G3BP1, YES1, PI4KA, RPL18A, ACTC1, PAN2, GRB2, CCT6A, PDCD10, TPR, DHX30, RPL22, KIF2C, NQO1, DDX5, PSMD13, ARL2, CPSF7, SNRPD2, UHMK1, RAB10,
RAP1B, ANP32B, STON2, USP19, AP2A1, SEPTIN2, PPIH, TFAM, UTP18, PRRC2C, NUP188, PRPF3, EIF3A, XRCC5, RPS20, STAT5B, DNM2, HNRNPC, TUBB2A, FLNA, GLRX3, STAT3, HNRNPH3, HNRNPK, NSUN2,
GANAB, AK2, MACROH2A1, SRSF9, RPL23A, HBG2, PUM1, ESYT1, ATAD3A, MTHFD1, RPL38, SMYD3, EEF1D, ANXA1, RPL30, ALDH18A1, CTSD, PSMD2, ATXN2L, GLP1R, TIAL1, RSL1D1, ALYREF, TAGLN2, GART,
HLA-B, TUBB8, PAK3, EEF1B2, RPL4, HSPD1, SMARCA5, RPS13, AIMP2, INPPL1, PSMB1, AURKB, STOM, GCN1, ALDOA, PNP, UPF1, PTGES3, PTBP1, AKR7A2, SRP9, RPA1, LONP1, CTSH, RPL18,
PLEC, LYPLA2, GNAI3, VCAM1, DDOST, FUBP1, GSTK1, NUCLEOLIN, PRKDC, PINX1, CAPNS1, HNRNPA3, SAR1B, ARPC3, SLC25A6, ACP1, S100A7, MCM7, CFL1, CAPZA1, RPL10, CAMK4, EIF4E, RAVER1, GSTP1,
COPA, ACTR2, SART3, KRT19, EBNA1BP2, PPP1CB, RPL7, PIN1, NDUFA2, EPN1, PSMC5, GALK1, EIF3E, CD2AP, RPS15A, SEC31A, CDKN1B, ITGA4, SRM, TRPC5, PSMC6, KRT8, DDX42, ATP5ME, PRDX6,
PICALM, VARS1, ABCE1, CLTC, HPDL, PABPC4, ILF2, PLP2, CBX3, PES1, PSMD12, ZNRD2, PSMB2, PPID, SYK, EIF2S1, RPN1, CLTA, UBC, EIF3L, BUB3, TUBB4B, VTA1, DIAPH1, HEATR1,
ACTBL2, HNRNPA1, TNPO1, PAK6, RPS18, SEC24C, NUDC, HSPA8, AP2S1, RAN, CCT2, CCT4, DDX3X, RPS9, FN1, HMGA1, BOLA2, GAPDH, ENO1, CCT5, RCC2, LARP1, SSB, ADAMTSL4, TTLL12,
FSCN1, ACO2, RPS3, ACTN4, DDX1, RPS19, FLNB, NACA, PFKL, MACROD1, RBM4, TPM2, RPS11, TUBB3, PRMT1, CIRBP, PAK4, ARF5, IPO5, ETF1, TUBB4A, TMPO, NADK2, SRP14, XPO5,
RPL15, SNRPF, HMGB2, IGHG1, EIF4A3, MCM2, CSE1L, SLC25A3, MRPL19, RPL26, TUBB2B, PSMD3, MACF1, TCERG1, S100A8, SRI, RPS26, GOLGA7, EPS15, HNRNPA2B1, UCK2, SMARCA4, LYPLA1, PHGDH, TUFM,
CORO1C, EIF3C, EIF3I, LRRC59, RPL13, MYH9, RPS24, PPIL1, HK2, DBN1, VDAC2, PPIA, RPSA, PAK5, SEPTIN7, XPO1, MAPK13, IGF2BP1, EDC4, RPL5, ACAT1, ERLIN1, H1-4, PFDN2, CSNK2B,
GP1BB, TRAP1, CHD4, SARS1, LMNB1, SNX3, CHMP4B, VAPA, NPM1, CDK1, MATR3, MIF, DARS1, TOP2A, PPP1CC, EIF4G1, CDK2, CYCS, SRSF1, RPS4X, FASN, FBL, RBMX, PDCD6, MARCKS,
IMMT, RUVBL2, BIN1, MRPL43, MTREX, EFTUD2, PCBP2, CCAR1, MEMO1, VIM, RPL35, LSM3, HNRNPU, RPLP0, EIF4G2, RPL21, BAG3, EMD, RPS21, MYBBP1A, MAP4, PRKACA, ACTR3

Link: http://www.ncbi.nlm.nih.gov/gene/3925
